microRNA set: Itm2c
Species: Mus musculus
Database: miEAA, miRTarBase mature

microRNAs (4):
mmu-miR-17-5p, mmu-miR-324-3p, mmu-miR-362-5p, mmu-miR-9-5p
